GO term: cell division
Species: Caenorhabditis elegans
Database: Gene Ontology annotations
Description: The process resulting in division and partitioning of components of a cell to form more cells; may or may not be accompanied by the physical separation of a cell into distinct, individually membrane-bounded daughter cells.
Identifier: GO:0051301
Parent terms: is a cellular process
Child terms with annotated genes: cytokinesis (62); asymmetric cell division (38); epidermal cell division (1); stem cell division (13); embryonic cleavage (1); spermatocyte division (2); neuroblast division (14)
Aspect: biological process
Evidence codes: IBA biological aspect of ancestor; IEA electronic annotation; IMP mutant phenotype; TAS traceable author statement

Genes annotated directly (11):
- knl-1 (Outer kinetochore KNL1 complex subunit knl-1): involved in, IMP PMID:14522947
- szy-20 (SUZ domain-containing protein;Suppressor of zyg-1 protein 20): involved in, IMP PMID:17446307
- tac-1 (Transforming acid coiled-coil-containing protein 1): involved in, IMP PMID:12956950
- zyg-1 (putative serine/threonine-protein kinase zyg-1): involved in, IMP PMID:11371350
- wee-1.1 (Membrane-associated tyrosine- and threonine-specific cdc2-inhibitory kinase wee-1.1): involved in, TAS PMID:10209262
- szy-2 (Protein phosphatase inhibitor 2): involved in, IMP PMID:17446307
- ska-1 (SKA complex subunit 1): involved in, IEA
- cdc-6 (Cell division control protein): involved in, IEA
- tofu-6 (Embryonic developmental protein tofu-6): involved in, IMP PMID:17171368
- cdk-1 (Cyclin-dependent kinase 1): involved in, IMP PMID:10207147
- bub-1 (Mitotic checkpoint serine/threonine-protein kinase bub-1): involved in, IMP (happens during WBls:0000109; occurs in seam cell) PMID:19526056

Genes annotated directly: involved in, IBA (5):
- emb-27 (Cell division cycle protein 16 homolog)
- mat-1 (Cell division cycle protein 27 homolog)
- mat-3 (Cell division cycle protein 23 homolog)
- spg-20 (Inheritance of peroxisomes protein 1)
- Y41D4B.4 (TPR-like protein)

Further genes annotated to more specific terms (106):
ani-1, act-2, jtr-1, lem-2, bec-1, vps-33.2, cls-2, egg-4, apr-1, egl-13, air-2, let-858, let-502, kca-1, unc-59, pph-6, act-4, ham-1, mes-2, ptr-2, par-1, pes-7, rab-11.1, act-3, par-3,
egg-3, par-4, ztf-6, cyd-1, cyk-4, csnk-1, sep-1, cul-2, ppfr-1, unc-116, bir-2, cyp-31A2, gld-3, unc-15, cnt-2, pop-1, insc-1, mlc-4, cyp-31A3, maph-9, unc-61, ect-2, lit-1, egl-46, act-1,
tcl-2, strd-1, fzy-1, mop-25.2, mbk-2, pgl-1, egg-5, cdc-25.2, scrt-1, zen-4, sptf-3, plk-1, alx-1, cpg-1, cam-1, atg-16.2, efhc-1, atg-18, rsa-2, cdc-14, uri-1, rnt-1, mlc-5, csn-3, mom-4,
ani-2, cyk-3, evl-20, apc-1, dsh-2, ani-3, mes-1, nmy-2, rack-1, egl-20, bir-1, prg-1, klc-1, cpg-2, C18B2.5, rtkn-1, pig-1, par-5, egl-44, klc-2, rho-1, emr-1, lin-44, csc-1, nop-1,
atx-2, lag-1, saps-1, ify-1, emb-30, spe-5
